Organism: Homo sapiens
Source: Rat Genome Database disease ontology annotations
Evidence codes: EXP inferred from experiment; IAGP association of genotype and phenotype

Genes annotated directly (1):
- ROBO2 (roundabout guidance receptor 2): EXP from CTD; IAGP from ClinVar; IAGP from OMIM; 5 more

Disease: Vesicoureteral Reflux 2
Identifier: DOID:9003734
Synonyms: ROBO2-RELATED CONDITION; VUR2
Parent terms: is a vesicoureteral reflux
